Organism: Macaca mulatta
Source: Gene Ontology annotations
Aspect: biological process
Evidence codes: IEA electronic annotation

Genes annotated directly (1):
- FADD (Fas associated via death domain): involved in, IEA

GO term: death-inducing signaling complex assembly
A process of protein complex assembly in which the arrangement and bonding together of the set of components that form the protein complex is mediated by a death domain (DD) interaction, as part of the extrinsic apoptotic signaling pathway.
Identifier: GO:0071550
Synonyms: DD-mediated complex assembly; death domain-mediated complex assembly; death domain-mediated complex assembly involved in extrinsic apoptotic pathway; death-inducing signaling complex formation; death-inducing signalling complex assembly; DISC assembly
Parent terms: is a protein-containing complex assembly; part of extrinsic apoptotic signaling pathway
